TANGO2-related metabolic encephalopathy and arrythmias
Saccharomyces cerevisiae S288C, Alliance of Genome Resources disease annotations

A syndrome that is characterized by episodic metabolic degeneration affecting skeletal muscle, cardiac muscle, and the nervous system and that has material basis in homozygous or compound heterozygous mutation in the TANGO2 gene on chromosome 22q11.

Identifier: DOID:0081386
Synonyms: MECRCN; METABOLIC CRISES, RECURRENT, WITH RHABDOMYOLYSIS, CARDIAC ARRHYTHMIAS, AND NEURODEGENERATION; METABOLIC CRISES WITH RHABDOMYOLYSIS, CARDIAC ARRHYTHMIAS, AND NEURODEGENERATION; recurrent metabolic encephalomyopathic crises associated with rhabdomyolysis, cardiac arrhythmias, and neurodegeneration; RECURRENT METABOLIC ENCEPHALOMYOPATHIC CRISES-RHABDOMYOLYSIS-CARDIAC ARRHYTHMIA-INTELLECTUAL DISABILITY SYNDROME; Recurrent Metabolic Encephalomyopathic Crises with Rhabdomyolysis, Cardiac Arrhythmias, and Neurodegeneration
Parent terms: is a autosomal recessive disease; is a syndrome; is a neuroaxonal dystrophy; is a Cardiac Arrhythmias; is a Rhabdomyolysis; is a Metabolic Brain Diseases
Evidence codes: IEA electronic annotation

Associated genes (1):
- YGR127W (uncharacterized protein): implicated via orthology, IEA based on TANGO2 (Hsa), Tango2 (Dme)
